GO term: atrial cardiac muscle tissue development
Species: Gallus gallus
Database: Gene Ontology annotations
Description: The process whose specific outcome is the progression of cardiac muscle of the atrium over time, from its formation to the mature structure.
Identifier: GO:0003228
Synonyms: atrial myocardium development
Parent terms: is a cardiac muscle tissue development
Child terms with annotated genes: sinoatrial node development (5); atrial cardiac muscle tissue morphogenesis (4)
Aspect: biological process
Evidence codes: IEA electronic annotation

Genes annotated directly (2):
- NKX2-5 (NK2 homeobox 5): involved in, IEA
- ZIC3 (Zic family member 3): involved in, IEA

Further genes annotated to more specific terms (9):
- TBX3 (T-box transcription factor 3)
- NOG (noggin)
- ISL1 (ISL LIM homeobox 1)
- MYH7 (myosin, heavy chain 7, cardiac muscle, beta)
- TBX5 (T-box 5)
- PROX1 (prospero homeobox 1)
- TBX18 (T-box transcription factor 18)
- BMP10 (bone morphogenetic protein 10)
- GATA6 (GATA binding protein 6)
